Organism: Homo sapiens
Source: GTRD 20.06 (part 1 of 2)
Method: at least one ChIP-seq meta-cluster of the factor in the promoter, -1000 to +100 bp from the transcription start site

Bound genes (4176):
A2MP1, AAAS, AACS, AAMDC, AAMP, AASDH, AATF, ABCA13, ABCA15P, ABCB10, ABCB5, ABCC12, ABCF2, ABHD11, ABHD15, ABHD16A, ABHD17B, ABHD6, ABI2, ABI3BP, AC002094.2, AC002128.2, AC002310.2, AC002310.4, AC002456.1,
AC003988.1, AC003991.1, AC004233.2, AC004771.3, AC004803.1, AC004828.1, AC004920.1, AC005008.2, AC005019.2, AC005288.1, AC005291.1, AC005342.1, AC005523.1, AC005592.1, AC005726.1, AC005746.3, AC005901.1, AC005920.1, AC006033.2, AC006115.1, AC006296.2, AC006483.2, AC007223.1, AC007342.1, AC007463.1,
AC007527.1, AC007563.2, AC008011.2, AC008067.1, AC008592.2, AC008641.1, AC008667.1, AC008676.1, AC008686.1, AC008703.1, AC008808.2, AC008991.1, AC009055.2, AC009093.2, AC009118.2, AC009133.4, AC009654.1, AC009812.3, AC009951.5, AC009961.1, AC009971.1, AC010163.1, AC010401.1, AC010761.2, AC010980.1,
AC010998.2, AC011363.1, AC011468.5, AC012070.1, AC012355.1, AC012409.1, AC015802.4, AC015813.1, AC015849.3, AC015909.4, AC016027.1, AC016877.3, AC018680.1, AC019131.1, AC019186.1, AC020980.1, AC022154.1, AC022447.6, AC022509.4, AC022784.2, AC022784.3, AC022819.1, AC023137.1, AC023403.1, AC023794.5,
AC024267.6, AC024909.1, AC025031.4, AC025175.1, AC025370.1, AC025437.4, AC026391.1, AC026691.1, AC026780.2, AC027031.2, AC037450.1, AC055717.2, AC055758.1, AC060234.3, AC068418.1, AC068483.1, AC068790.6, AC073050.1, AC073052.2, AC073964.1, AC079834.2, AC079896.1, AC080129.1, AC083880.1, AC084018.2,
AC084706.1, AC087190.1, AC087362.2, AC087501.1, AC087623.2, AC090138.1, AC090510.3, AC090679.2, AC090844.2, AC091045.1, AC091173.1, AC091179.1, AC092675.1, AC092810.3, AC092813.1, AC092953.2, AC093249.2, AC093864.1, AC096631.1, AC097641.2, AC099328.2, AC099684.3, AC099786.1, AC100843.1, AC103591.3,
AC103702.1, AC103809.1, AC104063.1, AC104393.1, AC104461.1, AC104662.2, AC104695.4, AC104831.1, AC105105.3, AC105271.1, AC106053.1, AC107027.3, AC107072.1, AC108142.1, AC108463.2, AC110285.5, AC110716.2, AC110769.2, AC113331.1, AC113391.2, AC114489.1, AC114808.1, AC116036.2, AC117386.2, AC119677.1,
AC120024.1, AC124067.4, AC125613.1, AC131094.1, AC131254.2, AC134349.1, AC135048.2, AC136475.5, AC136475.7, AC137590.2, AC138028.3, AC139530.1, AC140481.2, AC142472.1, AC145207.7, AC242426.2, AC242426.3, AC243571.2, AC243585.2, AC243773.1, ACAA2, ACACA, ACAD11, ACAD8, ACAD9,
ACADM, ACADSB, ACCS, ACIN1, ACLY, ACP2, ACSL4, ACSL6-AS1, ACSS3, ACTB, ACTG1P25, ACTL6A, ACTN1, ACTN1-DT, ACTR3, ACVR1, ACYP2, ADA2, ADAM12, ADAM19, ADAM22, ADAMTS1, ADAMTS3, ADAMTS6, ADAMTS7P4,
ADAMTSL1, ADAMTSL2, ADARB2, ADAT1, ADCK5, ADCY3, ADGRG1, ADGRL1-AS1, ADH6, ADM, ADNP, ADPRM, AEBP1, AEBP2, AF127577.3, AF129408.1, AF131216.4, AFF3, AFF4, AFF4-DT, AFG2A, AFG3L2, AFP, AGAP1, AGAP3,
AGL, AHCYL2, AHI1, AIDA, AIMP2, AIP, AJAP1, AJUBA, AKAP10, AKAP11, AKAP19, AKIRIN1, AKIRIN2, AKNA, AKR1A1, AKR1B1, AKR1C8, AKR1E2, AKT1S1, AKT2, AKTIP, AL031056.1, AL034428.1, AL034548.1, AL049536.1,
AL049552.1, AL049648.1, AL049833.2, AL117335.1, AL118558.3, AL121584.1, AL121748.1, AL121761.1, AL121885.1, AL121985.1, AL122008.1, AL132655.3, AL133243.1, AL133410.1, AL133551.1, AL135908.1, AL135910.1, AL136376.1, AL137802.2, AL137856.1, AL138767.2, AL138957.1, AL138962.1, AL157392.4, AL157400.3,
AL158211.3, AL158834.2, AL158835.2, AL161640.1, AL161757.2, AL161937.1, AL162311.3, AL162595.2, AL353708.1, AL353813.1, AL354861.3, AL355472.2, AL355581.1, AL356277.2, AL357314.1, AL358115.1, AL358933.1, AL359711.2, AL359915.1, AL390037.1, AL391863.2, AL442067.2, AL445218.1, AL450468.2, AL450992.1,
AL451085.1, AL513324.1, AL513327.3, AL589642.2, AL590714.1, AL591030.1, AL591742.2, AL592431.1, AL596094.1, AL596247.1, AL645941.1, AL672277.1, AL683887.1, AL713866.1, AL731577.1, AL731577.2, ALDH3A2, ALG1, ALG10, ALG13, ALG2, ALG9, ALKAL2, ALKBH2, ALPK1,
ALPK2, AMACR, AMBRA1, AMOTL2, AMPD3, AMPH, ANGPT2, ANGPTL2, ANK2, ANK3, ANKFY1, ANKRD13C, ANKRD13C-DT, ANKRD18EP, ANKRD28, ANKRD40, ANKRD46, ANKRD50, ANKRD6, ANKS1B, ANLN, ANO1, ANO4, ANP32A, ANP32B,
ANTXR2, ANXA5, ANXA6, AOPEP, AP000402.1, AP000864.1, AP000879.2, AP000943.1, AP001007.3, AP001021.3, AP001267.1, AP001412.1, AP001437.1, AP001893.3, AP002439.1, AP002802.1, AP002856.2, AP002993.1, AP003119.1, AP003419.3, AP004609.1, AP005121.2, AP005137.2, AP005436.3, AP006295.1,
AP1G2, AP2B1, AP2S1, AP3D1, AP3M2, AP3S2, AP4B1, AP4S1, AP5B1, AP5M1, AP5Z1, APBB2, APBB3, APLNR, APOL3, APTR, ARAP1, ARF3, ARG1, ARG2, ARHGAP10, ARHGAP12, ARHGAP15, ARHGAP18, ARHGAP24,
ARHGAP26, ARHGAP27, ARHGAP28, ARHGAP31-AS1, ARHGAP6, ARHGEF10L, ARHGEF15, ARHGEF16, ARHGEF37, ARID1A, ARID1B, ARID4B, ARL14, ARL2, ARL2-SNX15, ARL2BP, ARL6IP1, ARL8B, ARMC6, ARMC9, ARPC4, ARPC4-TTLL3, ARPP21, ARPP21-AS1, ARRB1,
ARSG, ARSK, ASAP1, ASB1, ASB17, ASF1B, ASL, ASNSD1, ASPHD1, ASS1, ASTN1, ASTN2, ASXL1, ATAD2, ATF1, ATF7IP, ATG13, ATG4B, ATOH8, ATOSA, ATP11A, ATP13A1, ATP1A1, ATP23, ATP2B1,
ATP5F1A, ATP5MC2, ATP5MF, ATP5MF-PTCD1, ATP5MGP3, ATP5MJ, ATP5PD, ATP6AP2, ATP6V0A1, ATP6V0A2, ATP6V0D2, ATP6V1D, ATP7A, ATP8B4, ATPAF2, ATRX, ATXN7L2, ATXN7L3B, AURKA, AURKAIP1, AUTS2, AXIN2, AZIN1, B3GALNT2, B3GALT9,
B4GALT3, B9D2, BAG5, BAHCC1, BAMBI, BANF1, BARHL1, BBC3, BBOF1, BBS12, BBS4, BBX, BCAR1, BCAR3, BCAT2, BCL2L1, BCL2L2, BCL2L2-PABPN1, BCL3, BCL7C, BCL9, BCLAF1, BDH1, BDKRB2, BDNF-AS,
BEND7, BEST3, BET1, BFSP1, BHLHE40, BICRAL, BIRC2, BIRC5, BKGD, BLOC1S1, BLOC1S5, BLOC1S5-TXNDC5, BLTP2, BLVRA, BMP1, BMP5, BMP6, BMP7, BMPER, BMPR1A, BNC2, BNC2-AS1, BNIP1, BNIP5, BOD1,
BPTF, BRAT1, BRD2, BRD3OS, BRIP1, BROX, BRSK1, BRSK2, BRWD1, BSCL2, BTBD1, BTBD10, BTF3, BTK, BTNL2, BX005019.1, BX470209.1, BZW1, C11orf58, C11orf65, C11orf68, C12orf42, C12orf43, C12orf75, C16orf89,
C17orf75, C19orf38, C19orf44, C19orf53, C19orf85, C1orf174, C1orf226, C1QTNF6, C20orf141, C2CD2L, C2CD3, C2CD5, C2orf68, C3orf49, C6orf120, C6orf141, C8G, C8orf88, C9orf72, C9orf85, CA11, CA14, CA2, CAB39, CAB39L,
CABYR, CACHD1, CACNA1D, CAD, CALB1, CALCOCO1, CALCRL, CALHM5, CALR3, CAMKMT, CAMLG, CAMTA1, CAMTA2, CANX, CAPN1, CAPN1-AS1, CAPNS1, CAPZA2, CARD8, CARF, CARMIL1, CARS2, CASC3, CASP1, CASP6,
CAST, CATSPERD, CATSPERG, CAV1, CAVIN2, CAVIN3, CBR4, CBX1, CBX3, CBX6, CCAR2, CCDC110, CCDC117, CCDC12, CCDC124, CCDC141, CCDC146, CCDC149, CCDC150, CCDC167, CCDC169, CCDC169-SOHLH2, CCDC174, CCDC175, CCDC18,
CCDC192, CCDC33, CCDC50, CCDC59, CCDC77, CCDC86, CCDC88A, CCDC88C, CCDC90B, CCDC92, CCL15, CCN2, CCN4, CCNC, CCND2, CCNI, CCR10, CCT2, CCT6A, CCT7P2, CCT8, CD101, CD109, CD109-AS1, CD164,
CD36, CD47, CD99P1, CDC14A, CDC14B, CDC20B, CDC37, CDC37L1, CDC37L1-DT, CDC42, CDC42BPA, CDC42EP3, CDC42EP4, CDC45, CDC6, CDC73, CDCA2, CDCA3, CDCA4P1, CDCA7, CDH10, CDH11, CDH20, CDH3-AS1, CDK12,
CDK18, CDK5, CDK5RAP2, CDK6, CDK6-AS1, CDKAL1, CDX1, CDX2, CEACAM1, CECR3, CEDORA, CEMIP2, CENPE, CENPF, CENPL, CENPM, CENPO, CENPT, CENPU, CENPX, CEP120, CEP135, CEP164, CEP20, CEP250,
CEP290, CEP350, CEP43, CEP72, CEP76, CEP78, CEP85, CEP95, CEP97, CER1, CERKL, CERS5, CERS6-AS1, CETN3, CFAP20, CFAP251, CFAP53, CFAP92, CFAP97, CFDP1, CHAC1, CHAF1A, CHAMP1, CHCHD10, CHCT1,
CHD2, CHD3, CHD4, CHD9, CHFR, CHN1, CHN2, CHPT1, CHRDL2, CHRM3, CHST11, CHST6, CHTOP, CIAO3, CIAPIN1, CIB2, CILK1, CILP, CIROZ, CITED1, CLCC1, CLCF1, CLDN18, CLDN2, CLIC5,
CLK1, CLMN, CLN6, CLOCK, CLTC, CLU, CLYBL-AS2, CNDP2, CNGA4, CNKSR3, CNN2, CNN3, CNOT10, CNOT2, CNOT9, CNP, CNTF, CNTLN, CNTNAP1, COA4, COA8, COASY, COBL, COBLL1, COIL,
COL13A1, COL16A1, COL1A1, COL1A2, COL21A1, COL25A1, COL25A1-DT, COL4A2, COL5A2, COL6A5, COL7A1, COL9A2, COL9A3, COMMD1, COMMD2, COMMD9, COPB2-DT, COPE, COPS4, COPS5, COPS7A, COQ9, COX11, COX19, COX5BP8,
COX7B, COX7C, CP, CPA1, CPAP, CPD, CPEB2, CPEB3, CPEB4, CPLX1, CPNE4, CPNE6, CPPED1, CPS1, CPSF4, CPSF4L, CR2, CRABP2, CRACD, CRACR2A, CRADD, CRB1, CRCP, CREB5, CREBL2,
CREBRF, CRIP2, CRIPTO, CROCCP2, CRYZL1, CSAD, CSF3R, CSMD2, CSMD2-AS1, CSNK1A1, CSNK2A1, CSPG4BP, CSPP1, CSRNP3, CSTA, CSTF1, CT66, CT75, CTF1, CTH, CTIF, CTNNA2, CTNND2, CTSA, CTSC,
CTSK, CTSS, CTTNBP2, CUEDC1, CUEDC2, CUX1, CXADR, CXXC1, CYB561, CYB5D1, CYB5R4, CYMP, CYP11A1, CYP1B1, CYP1B1-AS1, CYP20A1, CYP2J2, CYP3A43, CYP51A1, CYREN, CYTOR, CYYR1-AS1, DAAM1, DAAM2, DAB1,
DACT1, DAGLB, DANCR, DAOA, DAPP1, DARS2, DBF4B, DBN1, DBT, DCAF16, DCAF6, DCAF8L2, DCBLD1, DCLK1, DCLRE1B, DCP1B, DCPH1, DCTN5, DCTN6, DCTN6-DT, DCUN1D4, DCX, DDIT3, DDR1, DDX10,
DDX17, DDX18, DDX23, DDX39B, DDX39B-AS1, DDX3X, DDX42, DDX46, DDX49, DDX5, DDX52, DDX60, DEDD, DEFB113, DELEC1, DENND11, DENND1B, DENND2B, DENND2C, DENND4A, DENND5A, DENR, DFFA, DGAT2, DGAT2-DT,
DGCR5-1, DGKD, DGKG, DGKI, DHODH, DHRS4, DHRS4-AS1, DHTKD1, DHX37, DHX38, DIAPH1, DIPK1B, DISC1, DISP1, DKK1, DKK4, DLAT, DLC1, DLG2, DLG4, DLK2, DLL1, DLL3, DLX1, DMD,
DMTF1, DMTF1-AS1, DMXL2, DNAAF11P1, DNAAF4, DNAAF4-CCPG1, DNAAF5, DNAH7, DNAH9, DNAI1, DNAI3, DNAI4, DNAJA2, DNAJB2, DNAJB4, DNAJC10, DNAJC14, DNAJC2, DNAJC24, DNAJC27, DNAJC27-AS1, DNAJC7, DNAJC9, DNAJC9-AS1, DNAL1,
DNM1L, DNMBP, DOCK4, DOCK7, DPAGT1, DPF1, DPH1, DPH6, DPP4, DPYS, DR1, DRAP1, DRD4, DRG1, DRG2, DROSHA, DSG1-AS1, DST, DSTN, DTNA, DTWD1, DUSP1, DUSP10, DUSP16, DUSP29,
DUSP6, DUT, DUT-AS1, DUTP3, DUTP6, DVL2, DYNC1H1, DYNC1I2, DYNC2I1, DYNC2I2, DYNLL1, DYNLRB1, DYNLT2, DYRK1A, DYRK1B, DYRK3, DYRK3-AS1, DYRK4, DZIP1, E2F2, E2F5, E2F7, E2F8, EARS2, ECH1,
ECHDC2, EDA, EDN1, EDN3, EDNRB, EDRF1, EDRF1-DT, EEA1, EEF1A1P45, EEF2K, EFCAB13, EFCAB14, EFHC1, EFNA1, EFNB1, EFTUD2, EGF, EGFLAM, EGLN2, EGLN3, EHBP1, EHBP1-AS1, EHBP1L1, EHMT1, EIF1AD,
EIF2AK3, EIF2B3, EIF2B4, EIF2B5, EIF2S3, EIF3D, EIF3E, EIF3EP3, EIF3H, EIF4A2, EIF4A2P5, EIF4G2, EIF4G3, EIF5, EIPR1, ELF2, ELK4, ELL, ELMOD1, ELMOD2, ELMOD3, ELOA, ELOVL6, ELP2, EMC2,
EMILIN2, EML1, EML5, EML6, EN2, EN2-DT, ENC1, ENOSF1, ENPEP, ENPP1, ENSG00000105793, ENSG00000108516, ENSG00000111671, ENSG00000116957, ENSG00000120341, ENSG00000122043, ENSG00000139323, ENSG00000146521, ENSG00000151067, ENSG00000158747, ENSG00000159216, ENSG00000163156, ENSG00000168746, ENSG00000176124, ENSG00000176912,
ENSG00000177822, ENSG00000178660, ENSG00000182621, ENSG00000184220, ENSG00000184414, ENSG00000186047, ENSG00000186301, ENSG00000186854, ENSG00000188185, ENSG00000196096, ENSG00000196605, ENSG00000196741, ENSG00000198948, ENSG00000204422, ENSG00000205105, ENSG00000206120, ENSG00000206145, ENSG00000206828, ENSG00000212127, ENSG00000213137, ENSG00000213403, ENSG00000213536, ENSG00000213707, ENSG00000213711, ENSG00000214369,
ENSG00000214439, ENSG00000214796, ENSG00000215034, ENSG00000215878, ENSG00000216316, ENSG00000217631, ENSG00000219491, ENSG00000219993, ENSG00000220506, ENSG00000223473, ENSG00000223586, ENSG00000223635, ENSG00000223745, ENSG00000223791, ENSG00000224204, ENSG00000224505, ENSG00000224647, ENSG00000224786, ENSG00000225507, ENSG00000225712, ENSG00000225746, ENSG00000226523, ENSG00000226747, ENSG00000226756, ENSG00000226843,
ENSG00000226859, ENSG00000227036, ENSG00000227062, ENSG00000227110, ENSG00000227141, ENSG00000227624, ENSG00000227702, ENSG00000227753, ENSG00000227835, ENSG00000227946, ENSG00000228034, ENSG00000228056, ENSG00000228144, ENSG00000228323, ENSG00000228430, ENSG00000228477, ENSG00000228499, ENSG00000228601, ENSG00000228624, ENSG00000228956, ENSG00000229036, ENSG00000229162, ENSG00000229276, ENSG00000229407, ENSG00000229668,
ENSG00000229830, ENSG00000230184, ENSG00000230438, ENSG00000230832, ENSG00000231001, ENSG00000231079, ENSG00000231188, ENSG00000231441, ENSG00000231793, ENSG00000231920, ENSG00000231991, ENSG00000232065, ENSG00000232412, ENSG00000232498, ENSG00000232518, ENSG00000232951, ENSG00000232979, ENSG00000233098, ENSG00000233170, ENSG00000233396, ENSG00000233529, ENSG00000233639, ENSG00000233643, ENSG00000233659, ENSG00000233825,
ENSG00000234122, ENSG00000234282, ENSG00000234567, ENSG00000234624, ENSG00000234663, ENSG00000234690, ENSG00000235008, ENSG00000235009, ENSG00000235182, ENSG00000235494, ENSG00000235785, ENSG00000236008, ENSG00000236090, ENSG00000236160, ENSG00000236172, ENSG00000236617, ENSG00000236621, ENSG00000236643, ENSG00000236751, ENSG00000236790, ENSG00000236939, ENSG00000237174, ENSG00000237212, ENSG00000237517, ENSG00000237528,
ENSG00000237620, ENSG00000237753, ENSG00000237797, ENSG00000237947, ENSG00000238165, ENSG00000239443, ENSG00000239510, ENSG00000239523, ENSG00000239659, ENSG00000239881, ENSG00000239941, ENSG00000240875, ENSG00000241383, ENSG00000241690, ENSG00000241754, ENSG00000242073, ENSG00000243193, ENSG00000243402, ENSG00000244461, ENSG00000244560, ENSG00000245322, ENSG00000245910, ENSG00000246263, ENSG00000246560, ENSG00000247199,
ENSG00000247844, ENSG00000247903, ENSG00000248161, ENSG00000248351, ENSG00000248493, ENSG00000248503, ENSG00000248925, ENSG00000249112, ENSG00000249226, ENSG00000249378, ENSG00000249519, ENSG00000249579, ENSG00000249623, ENSG00000249679, ENSG00000249686, ENSG00000249876, ENSG00000250061, ENSG00000250309, ENSG00000250339, ENSG00000250341, ENSG00000250343, ENSG00000250377, ENSG00000250398, ENSG00000250437, ENSG00000250602,
ENSG00000251012, ENSG00000251174, ENSG00000251196, ENSG00000251301, ENSG00000251361, ENSG00000251433, ENSG00000251445, ENSG00000251484, ENSG00000251504, ENSG00000251523, ENSG00000251526, ENSG00000251614, ENSG00000251636, ENSG00000251661, ENSG00000251775, ENSG00000252139, ENSG00000252291, ENSG00000253118, ENSG00000253299, ENSG00000253507, ENSG00000253535, ENSG00000253549, ENSG00000253552, ENSG00000253553, ENSG00000253603,
ENSG00000253688, ENSG00000253691, ENSG00000253887, ENSG00000253991, ENSG00000254086, ENSG00000254190, ENSG00000254363, ENSG00000254380, ENSG00000254554, ENSG00000254644, ENSG00000254699, ENSG00000254789, ENSG00000255054, ENSG00000255104, ENSG00000255234, ENSG00000255339, ENSG00000255396, ENSG00000255552, ENSG00000255568, ENSG00000255830, ENSG00000255872, ENSG00000256007, ENSG00000256159, ENSG00000256206, ENSG00000256343,
ENSG00000256500, ENSG00000256514, ENSG00000256632, ENSG00000256650, ENSG00000256717, ENSG00000256742, ENSG00000256825, ENSG00000256861, ENSG00000256969, ENSG00000257179, ENSG00000257408, ENSG00000257465, ENSG00000257514, ENSG00000257800, ENSG00000257839, ENSG00000257896, ENSG00000258107, ENSG00000258175, ENSG00000258311, ENSG00000258404, ENSG00000258446, ENSG00000258457, ENSG00000258524, ENSG00000258590, ENSG00000258605,
ENSG00000258691, ENSG00000258704, ENSG00000258754, ENSG00000258957, ENSG00000258963, ENSG00000259132, ENSG00000259441, ENSG00000259630, ENSG00000259675, ENSG00000259924, ENSG00000259943, ENSG00000259971, ENSG00000260093, ENSG00000260186, ENSG00000260342, ENSG00000260493, ENSG00000260661, ENSG00000260729, ENSG00000260927, ENSG00000260971, ENSG00000261092, ENSG00000261459, ENSG00000261485, ENSG00000261761, ENSG00000261774,
ENSG00000262001, ENSG00000262352, ENSG00000262660, ENSG00000262879, ENSG00000262962, ENSG00000263809, ENSG00000263873, ENSG00000263917, ENSG00000264116, ENSG00000264189, ENSG00000264659, ENSG00000265118, ENSG00000265257, ENSG00000265342, ENSG00000265451, ENSG00000265798, ENSG00000266153, ENSG00000266289, ENSG00000266441, ENSG00000266501, ENSG00000267001, ENSG00000267261, ENSG00000267322, ENSG00000267352, ENSG00000267446,
ENSG00000267456, ENSG00000267592, ENSG00000267737, ENSG00000267765, ENSG00000267858, ENSG00000268061, ENSG00000269388, ENSG00000269921, ENSG00000270160, ENSG00000270177, ENSG00000270578, ENSG00000270798, ENSG00000270842, ENSG00000270861, ENSG00000270874, ENSG00000270897, ENSG00000271741, ENSG00000271853, ENSG00000271938, ENSG00000271959, ENSG00000272162, ENSG00000272170, ENSG00000272205, ENSG00000272269, ENSG00000272274,
ENSG00000272663, ENSG00000272677, ENSG00000272721, ENSG00000272772, ENSG00000272822, ENSG00000272933, ENSG00000272967, ENSG00000272969, ENSG00000272980, ENSG00000273062, ENSG00000273637, ENSG00000273674, ENSG00000274310, ENSG00000274845, ENSG00000274922, ENSG00000275029, ENSG00000275103, ENSG00000275559, ENSG00000275646, ENSG00000275656, ENSG00000276089, ENSG00000276116, ENSG00000276388, ENSG00000276398, ENSG00000277108,
ENSG00000278292, ENSG00000278802, ENSG00000278830, ENSG00000278995, ENSG00000278999, ENSG00000279005, ENSG00000279022, ENSG00000279086, ENSG00000279160, ENSG00000279176, ENSG00000279199, ENSG00000279407, ENSG00000279593, ENSG00000279628, ENSG00000279656, ENSG00000279666, ENSG00000279692, ENSG00000279702, ENSG00000279725, ENSG00000279892, ENSG00000279905, ENSG00000279988, ENSG00000280083, ENSG00000280122, ENSG00000280215,
ENSG00000280277, ENSG00000280331, ENSG00000280440, ENSG00000281446, ENSG00000281501, ENSG00000282836, ENSG00000283155, ENTPD4, ENTREP3, ENY2, EOMES, EP400P1, EPB41, EPB41L4A, EPC1, EPC1-AS1, EPC2, EPCAM, EPCIP-AS1, EPHA2, EPHA3, EPHA4, EPHA5, EPHA5-AS1, EPHB3,
EPM2AIP1, EPN2, ERAL1, ERAP1, ERBB2, ERBB4, ERC1, ERC2, ERCC6L2, ERCC6L2-AS1, ERICH1, ERMARD, ERMP1, ERO1B, ESF1, ETFA, ETFBKMT, ETFDH, ETV3, ETV4, ETV5, EVA1A, EVA1C, EVI5, EVX1,
EVX1-AS, EWSR1, EXD2, EXO1, EXOC1, EXOC2, EXOC5, EXOC6B, EXOSC2, EXPH5, EYA1, EYA2, EYS, EZR, F11, F2RL1, FABP3, FADS1, FADS2, FAIM, FAM114A2, FAM117A, FAM120B, FAM124A, FAM13A,
FAM13C, FAM149DP, FAM169BP, FAM177B, FAM193A, FAM20A, FAM222B, FAM227B, FAM228B, FAM229A, FAM234B, FAM240C, FAM86MP, FAN1, FANCI, FAR1, FARSA, FASN, FASTKD1, FAT1, FAT4, FBH1, FBLN1, FBLN2, FBN2,
FBP1, FBXL12, FBXL19, FBXL20, FBXL5, FBXL7, FBXO11, FBXO15, FBXO31, FBXO38, FBXO42, FBXO46, FBXO7, FBXW2, FBXW5, FBXW7, FBXW8, FCHSD2, FCRL6, FDPS, FEM1A, FENDRR, FER, FER1L4, FETUB,
FGD6, FGF12-AS1, FGF17, FGF19, FGF8, FGFBP3, FGFR2, FGFR3, FGFRL1, FGL1, FGR, FHL1P1, FHL3, FIGNL1, FILIP1L, FIZ1, FKBP14, FKBP9, FKBPL, FLNA, FLVCR2, FMN1, FNBP1L, FNIP2, FOXA2,
FOXF1, FOXG1, FOXH1, FOXI2, FOXJ3, FOXN3, FOXP1, FOXP2, FPGS, FRA10AC1, FRAS1, FRG1, FRG1-DT, FRMD6, FRMD6-AS1, FRZB, FSCN1, FSHR, FSIP2, FTO, FUBP1, FUT8, FUZ, FYCO1, FYN,
FZD10, FZD10-AS1, G6PC3, GABARAP, GABBR1, GABPB1, GABRG1, GAD1, GADD45G, GALC, GALNT12, GALNT14, GALNT16, GALNT6, GALR2, GAPLINC, GAPT, GARNL3, GART, GAS1, GAS2L1, GAS2L3, GATA2, GATA4, GATA6,
GATA6-AS1, GATAD2A, GATB, GATC, GAU1, GBA1, GCC2-AS1, GCFC2, GCLC, GCLM, GCNT2, GDF5, GDI2, GEM, GET4, GFI1, GFPT2, GGH, GGNBP2, GGPS1, GHET1, GHITM, GID4, GIGYF2, GIMD1,
GINS1, GINS3, GIPC2, GLB1L3, GLCE, GLI3, GLOD4, GLRX, GLRX3P1, GLS, GLT8D2, GLUL, GMCL1, GMDS, GMEB1, GMNC, GNAI1, GNAI2, GNAQ, GNB5, GNE, GNG10, GNG2, GNL3L, GNPDA1,
GNPDA2, GOLGA5, GOLM2, GORASP2, GPA33, GPATCH8, GPC4, GPC5-AS1, GPHN, GPKOW, GPR101, GPR132, GPR137C, GPR161, GPR162, GPR19, GPR55, GPRC5B, GPRC5C, GRAMD2B, GRB2, GREB1, GRIA2, GRIA3, GRID2IP,
GRIK4, GRK5-AS1, GRK6, GRM4, GRN, GSAP, GSC, GSE1, GSE1-AS1, GSK3B, GSN, GSPT1, GSPT2, GSR, GSTA4, GSTO1, GSTP1, GTF2I, GTF2IRD1, GTPBP2, GUF1, GUK1, GUSB, GVQW3, GZMH,
GZMK, H1-2, H1-4, H2AZ1, H3-3B, H3C6, H4C11, H4C12, H4C13, H4C16, H4C2, H4C3, H4C4, H4C5, H4C8, HACD2, HACD3, HAS2, HAS3, HASPIN, HBS1L, HCFC1, HCFC2, HCG9, HDAC1,
HDAC2, HDGF, HDX, HEATR5A, HEATR5A-DT, HEATR6, HEBP2, HECW1, HELZ, HEPH, HERC1, HERC5, HERPUD1, HES7, HESX1, HEXA, HEXA-AS1, HEXIM1, HEXIM2, HFM1, HHAT, HHIP, HHIP-AS1, HHIPL2, HIBCH

Factor: TBXT (T-box transcription factor T)
